Organism: Mus musculus
Source: Mouse Genome Informatics, Mammalian Phenotype annotations of single-gene genotypes

Genes whose perturbation gives this phenotype (1):
- Lhcgr (luteinizing hormone/choriogonadotropin receptor): Lhcgr<tm1Hht>/Lhcgr<tm1Hht> PMID:11145748

Phenotype: scrotum hypoplasia
decrease in the number of normal cells in normal arrangement in the scrotum, typically resulting in decreased size
Identifier: MP:0003611
Synonyms: hypoplastic scrotum; scrotal hypoplasia
Parent terms: is a small scrotum
